# peritonitis

Organism: Caenorhabditis elegans
Source: Alliance of Genome Resources disease annotations
Evidence codes: IEA electronic annotation

A gastrointestinal system disease that involves inflammation of the peritoneum resulting from perforation of the gastrointestinal tract, which produces immediate chemical inflammation followed shortly by infection from intestinal organisms. Peritonitis can also result from appendicitis, diverticulitis, strangulating intestinal obstruction, pancreatitis, pelvic inflammatory disease, mesenteric ischemia, intraperitoneal blood, barium, or peritoneo-systemic shunts, drains, and dialysis catheters in the peritoneal cavity. The symptoms include abdominal pain and tenderness, fever, fluid in the abdomen, nausea, vomiting and low urine output.

Associated genes (16):
- adah-1 (adenosine deaminase): implicated via orthology, IEA based on Ada (Rno)
- aldo-1 (Fructose-bisphosphate aldolase 1): marker via orthology, IEA based on Aldob (Rno)
- bec-1 (Beclin homolog): marker via orthology, IEA based on Becn1 (Rno)
- F15E6.6 (Xanthine dehydrogenase): marker via orthology, IEA based on Xdh (Rno)
- F56A4.3 (GST N-terminal domain-containing protein): implicated via orthology, IEA based on GSTP1 (Hsa)
- F56A4.4 (GST N-terminal domain-containing protein): implicated via orthology, IEA based on GSTP1 (Hsa)
- fkh-7 (Fork-head domain-containing protein): implicated via orthology, IEA based on FOXP1 (Hsa)
- gad-3 (putative aldehyde oxidase gad-3): marker via orthology, IEA based on Xdh (Rno)
- gst-1 (Glutathione S-transferase P): implicated via orthology, IEA based on GSTP1 (Hsa)
- gst-10 (Glutathione S-transferase P 10;glutathione transferase): implicated via orthology, IEA based on GSTP1 (Hsa)
- gst-23 (Glutathione S-transferase): implicated via orthology, IEA based on GSTP1 (Hsa)
- gst-25 (Glutathione S-transferase): implicated via orthology, IEA based on GSTP1 (Hsa)
- gst-41 (glutathione transferase): implicated via orthology, IEA based on GSTP1 (Hsa)
- xdh-1 (xanthine dehydrogenase): marker via orthology, IEA based on Xdh (Rno)
- Y105E8B.9 (Beta-glucuronidase): marker via orthology, IEA based on Gusb (Rno)
- Y45G12C.3 (GST N-terminal domain-containing protein): implicated via orthology, IEA based on GSTP1 (Hsa)

Identifier: DOID:8283
Synonyms: acute generalized peritonitis; primary bacterial peritonitis; primary peritonitis; Retractile mesenteritis; sclerosing mesenteritis; secondary peritonitis
Parent terms: is a Intraabdominal Infections; is a Peritoneal Diseases
